Organism: Arabidopsis thaliana
Source: Gene Ontology annotations
Aspect: molecular function
Evidence codes: IDA direct assay; IEA electronic annotation

Genes annotated directly (1):
- MGL: enables, IDA PMID:17030798; IDA PMID:17169919; IEA

GO term: methionine gamma-lyase activity
Catalysis of the reaction: L-methionine + H2O = methanethiol + 2-oxobutanoate + NH4+.
Identifier: GO:0018826
Parent terms: is a carbon-sulfur lyase activity
